GO term: age-related resistance
Species: Arabidopsis thaliana
Database: Gene Ontology annotations
Description: An innate immune response that is positively correlated with host plant development. As a plant develops, its innate resistance to pathogenic infections increases. The mechanisms involved in age-related resistance differ in nature or in aspects of regulation from the hypersensitive response (HR), systemic acquired resistance (SAR), or induced systemic resistance (ISR).
Identifier: GO:0090644
Synonyms: ARR
Parent terms: is a developmental process; is a innate immune response
Aspect: biological process
Evidence codes: IEP expression pattern

Genes annotated directly (2):
- RLP23 (receptor like protein 23): involved in, IEP PMID:42176322
- RLP28 (receptor like protein 28): involved in, IEP PMID:42176322
